Organism: Mus musculus
Source: Gene Ontology annotations
Aspect: biological process
Evidence codes: IEA electronic annotation; IMP mutant phenotype; ISO sequence orthology; ISS sequence or structural similarity

Genes annotated directly (5):
- Abca7 (ATP-binding cassette, sub-family A member 7): involved in, IEA; ISO
- Apoe (apolipoprotein E): involved in, IEA; ISO
- Chrna7 (cholinergic receptor, nicotinic, alpha polypeptide 7): involved in, IEA
- Picalm (phosphatidylinositol binding clathrin assembly protein): involved in, ISS; ISO
- Unc13a (unc-13 homolog A): involved in, IMP PMID:23070049

Further genes annotated to more specific terms (45):
- Gsk3a (glycogen synthase kinase 3 alpha)
- Abca2 (ATP-binding cassette, sub-family A member 2)
- Tmed10 (transmembrane p24 trafficking protein 10)
- Rtn3 (reticulon 3)
- Csnk1e (casein kinase 1, epsilon)
- Gsap (gamma-secretase activating protein)
- Slc2a13 (solute carrier family 2 (facilitated glucose transporter), member 13)
- Epha4 (Eph receptor A4)
- Spon1 (spondin 1, (f-spondin) extracellular matrix protein)
- Ntrk2 (neurotrophic tyrosine kinase, receptor, type 2)
- Tnf (tumor necrosis factor)
- Efna3 (ephrin A3)
- Pin1 (peptidyl-prolyl cis/trans isomerase, NIMA-interacting 1)
- Rps23rg1 (ribosomal protein S23, retrogene 1)
- Abcg1 (ATP binding cassette subfamily G member 1)
- Gdpd5 (glycerophosphodiester phosphodiesterase domain containing 5)
- Ifng (interferon gamma)
- Rtn2 (reticulon 2 (Z-band associated protein))
- Efna1 (ephrin A1)
- Rela (Rela proto-oncogene, NFKB subunit)
- Rock1 (Rho-associated coiled-coil containing protein kinase 1)
- Rtn1 (reticulon 1)
- Lrrtm3 (leucine rich repeat transmembrane neuronal 3)
- Ifngr1 (interferon gamma receptor 1)
- Flot2 (flotillin 2)
- Prnp (prion protein)
- Dyrk1a (dual-specificity tyrosine phosphorylation regulated kinase 1a)
- Adam10 (a disintegrin and metallopeptidase domain 10)
- Sp1 (trans-acting transcription factor 1)
- App
- Pin1rt1 (peptidyl-prolyl cis/trans isomerase, NIMA-interacting 1, retrogene 1)
- Ranbp9 (RAN binding protein 9)
- Reck (reversion-inducing-cysteine-rich protein with kazal motifs)
- Lyn (Lyn proto-oncogene, Src family tyrosine kinase)
- Casp3 (caspase 3)
- Sorl1 (sortilin-related receptor, LDLR class A repeats-containing)
- Clu (clusterin)
- Igf1 (insulin-like growth factor 1)
- Rtn4 (reticulon 4)
- Olfm1 (olfactomedin 1)
- Ager (advanced glycosylation end product-specific receptor)
- Bin1 (bridging integrator 1)
- Rock2 (Rho-associated coiled-coil containing protein kinase 2)
- Hap1 (huntingtin-associated protein 1)
- Gga3 (golgi associated, gamma adaptin ear containing, ARF binding protein 3)

GO term: regulation of amyloid precursor protein catabolic process
Any process that modulates the frequency, rate or extent of amyloid precursor protein catabolic process.
Identifier: GO:1902991
Synonyms: regulation of amyloid precursor protein breakdown; regulation of amyloid precursor protein catabolism; regulation of amyloid precursor protein degradation; regulation of APP catabolic process; regulation of APP catabolism
Parent terms: is a regulation of protein metabolic process
Regulates: regulates amyloid precursor protein catabolic process
Child terms with annotated genes: regulation of amyloid-beta formation (44); negative regulation of amyloid precursor protein catabolic process (25); positive regulation of amyloid precursor protein catabolic process (27)
